Organism: Schizosaccharomyces pombe
Source: Gene Ontology annotations
Aspect: biological process
Evidence codes: IMP mutant phenotype

Genes annotated directly (1):
- shu1 (protein Shu1): involved in, IMP PMID:28193844

Further genes annotated to more specific terms (2):
abc3, str3

GO term: heme transport
The directed movement of heme, any compound of iron complexed in a porphyrin (tetrapyrrole) ring, into, out of or within a cell, or between cells, by means of some agent such as a transporter or pore.
Identifier: GO:0015886
Synonyms: haem transport
Parent terms: is a nitrogen compound transport; is a iron coordination entity transport
Child terms with annotated genes: heme transmembrane transport (2); heme import into cell (2)
